Thermus thermophilus: curated Gene Ontology annotations
Source: UniProt-GOA
Evidence codes: EXP inferred from experiment; IDA direct assay; IMP mutant phenotype; IPI physical interaction; ISS sequence or structural similarity

ATP metabolic process (biological process, GO:0046034)
- mutS2 (Endonuclease MutS2): involved in, IDA PMID:15113836

chorismate metabolic process (biological process, GO:0046417)
- aroH (Chorismate mutase AroH): involved in, IDA PMID:14727008

glycerol metabolic process (biological process, GO:0006071)
- glpK (Glycerol kinase): involved in, ISS

negative regulation of DNA recombination (biological process, GO:0045910)
- mutS2: involved in, IMP PMID:18838375

translational elongation (biological process, GO:0006414)
- fusA (Elongation factor G): involved in, IDA PMID:17349960

2-isopropylmalate synthase activity (molecular function, GO:0003852)
- leuA (2-isopropylmalate synthase): enables, ISS

ATP hydrolysis activity (molecular function, GO:0016887)
- ruvB (Holliday junction branch migration complex subunit RuvB): enables, EXP PMID:8626340
- mutS2: enables, IDA PMID:15113836

DNA polymerase activity (molecular function, GO:0034061)
- polA (DNA polymerase I, thermostable): enables, ISS

GDP binding (molecular function, GO:0019003)
- fusA: enables, IMP PMID:11054294

GTP binding (molecular function, GO:0005525)
- fusA: enables, IDA PMID:17349960

GTPase activity (molecular function, GO:0003924)
- fusA: enables, IDA PMID:17349960

chorismate mutase activity (molecular function, GO:0004106)
- aroH: enables, IDA PMID:14727008

endonuclease activity (molecular function, GO:0004519)
- mutS2: enables, IDA PMID:15113836

four-way junction DNA binding (molecular function, GO:0000400)
- mutS2: enables, IDA PMID:18838375

glycerol kinase activity (molecular function, GO:0004370)
- glpK: enables, ISS

hydrolase activity, acting on acid anhydrides, in phosphorus-containing anhydrides (molecular function, GO:0016818)
- ndx1 (Diadenosine hexaphosphate hydrolase): enables, IDA PMID:15024014

identical protein binding (molecular function, GO:0042802)
- czrB (CzrB protein): enables, IPI with UniProtKB:Q8VLX7 PMID:18786400

magnesium ion binding (molecular function, GO:0000287)
- fusA: enables, IMP PMID:11054294

maltose alpha-D-glucosyltransferase activity (molecular function, GO:0047471)
- treS (Trehalose synthase): enables, ISS

mismatched DNA binding (molecular function, GO:0030983)
- mutS2: NOT enables, IDA PMID:15113836

protein binding (molecular function, GO:0005515)
- secY (Protein translocase subunit SecY): enables, IPI with UniProtKB:Q8KZP4 PMID:18923527
- secE (Protein translocase subunit SecE): enables, IPI with UniProtKB:Q8KZP3 PMID:18923527
- narC (Cytochrome c domain-containing protein): enables, IPI with UniProtKB:O06462 PMID:15937161; enables, IPI with UniProtKB:O06462 PMID:18761683
- rplK (Large ribosomal subunit protein uL11): enables, IPI with UniProtKB:Q84BQ9 PMID:18611379
- narI (NarG-like domain-containing protein): enables, IPI with UniProtKB:Q934F6 PMID:15937161; enables, IPI with UniProtKB:Q934F6 PMID:18761683

ribosome binding (molecular function, GO:0043022)
- fusA: enables, IDA PMID:17349960

succinate-CoA ligase (ADP-forming) activity (molecular function, GO:0004775)
- sucD (Succinate--CoA ligase [GDP-forming] subunit alpha): enables, EXP PMID:22751660
- sucC (Succinate--CoA ligase [GDP-forming] subunit beta): enables, EXP PMID:22751660

succinate-CoA ligase (GDP-forming) activity (molecular function, GO:0004776)
- sucD: enables, EXP PMID:22751660
- sucC: enables, EXP PMID:22751660

tRNA binding (molecular function, GO:0000049)
- pheS (Phenylalanine--tRNA ligase alpha subunit): enables, EXP PMID:9016717

translation elongation factor activity (molecular function, GO:0003746)
- fusA: enables, IDA PMID:17349960

cytoplasm (cellular component, GO:0005737)
- leuA: located in, ISS
